teeth hard tissue disease
Homo sapiens, Harmonizome dataset GWASdb SNP-Disease Associations

Link: http://jjwanglab.org/gwasdb/gwasdb2/gwasdb2/go_trait/DOID:214
Set type: disease
Association: gene-disease associations by manual GWAS curation
Measurement: genetic association by data aggregation from genome-wide association and other genetic association studies

Genes (55):
LYZL2, ABCG2, RPS6KA2, CDKN3, PIP5K1B, GABRP, ADAMTS3, ATXN7L1, PROM1, MPPED2, AAMP, ABCB5, PLPPR5, NT5DC1, BOC, SIDT1, PCDH9, EXOC2, RTEL1, ELF4, FRMD4A, IL17D, DYM, CTNNA3, FHIT,
MAP3K7CL, CHST9, SLC25A10, TEX14, LOC100132731, OPCML, SCN9A, PVALB, MYO16, PPM1E, RAD51C, APBB2, MTMR4, KCNH1, RNF43, TMC3, PLLP, HDAC4, MVB12B, TRIM37, MYO5B, CYP2J2, SLC25A32, GPR39, NEDD9,
HSF5, PLS1, RAB3C, WWC3, EML1
